# molybdopterin synthase activity

Organism: Escherichia coli K-12
Source: Gene Ontology annotations
Aspect: molecular function
Evidence codes: IDA direct assay; IEA electronic annotation

Catalysis of the conversion of precursor Z to molybdopterin, the final step in molybdopterin biosynthesis.

Genes annotated directly (1):
- moaE (molybdopterin synthase catalytic subunit): enables, IEA

Complexes and other annotated entities (1):
- Molybdopterin synthase complex: enables, IDA PMID:18092812

Identifier: GO:0030366
Parent terms: is a sulfurtransferase activity
